ABplaaaaaa
Caenorhabditis elegans, Alliance of Genome Resources curated wild-type expression

embryonic cell

Identifier: WBbt:0006330
Parent terms: is a embryonic cell

Genes expressed here (3):
- ten-1 (EGF-like domain-containing protein;Teneurin-1;Tox-GHH domain-containing protein): (Nematoda Life Stage, in situ reporter) PMID:15936327
- egl-18 (Putative transcription factor egl-18): (Nematoda Life Stage, in situ reporter) PMID:11532911
- elt-6 (Transcription factor elt-6): (Nematoda Life Stage, in situ reporter) PMID:11532911
